Gene set: carcinoma cell line
Species: Homo sapiens
Database: Harmonizome dataset TISSUES Curated Tissue Protein Expression Evidence Scores
Set type: tissue
Association: protein-tissue associations by integrating evidence from manual literature curation
Measurement: association by literature curation

Genes (25):
- BRI3 (brain protein I3)
- CBLC (Cbl proto-oncogene C)
- CD47 (CD47 molecule)
- CNPY2 (canopy FGF signaling regulator 2)
- CTSE (cathepsin E)
- EMCN (endomucin)
- ENTPD4 (ectonucleoside triphosphate diphosphohydrolase 4)
- HLA-E (major histocompatibility complex, class I, E)
- LGALS3 (galectin 3)
- MUC17 (mucin 17, cell surface associated)
- NAA15 (N-alpha-acetyltransferase 15, NatA auxiliary subunit)
- PLAAT4 (phospholipase A and acyltransferase 4)
- PPHLN1 (periphilin 1)
- PQBP1 (polyglutamine binding protein 1)
- PRSS1 (serine protease 1)
- RAMAC (RNA guanine-7 methyltransferase activating subunit)
- RARRES2 (retinoic acid receptor responder 2)
- RIPK2 (receptor interacting serine/threonine kinase 2)
- RRP7A (ribosomal RNA processing 7 homolog A)
- TACC1 (transforming acidic coiled-coil containing protein 1)
- TMCO1 (transmembrane and coiled-coil domains 1)
- TP53 (tumor protein p53)
- TSHR (thyroid stimulating hormone receptor)
- UBE2E3 (ubiquitin conjugating enzyme E2 E3)
- VMA12 (vacuolar ATPase assembly factor VMA12)
